Organism: Homo sapiens
Source: miEAA, miRPathDB GO Cellular component mature

microRNAs (2):
- hsa-miR-324-3p
- hsa-miR-221-3p

microRNA set: aggresome
